Organism: Saccharomyces cerevisiae S288C
Source: Gene Ontology annotations
Aspect: molecular function
Evidence codes: IDA direct assay; NAS non-traceable author statement

Genes annotated directly (1):
- SAW1 (DNA-binding protein SAW1): enables, IDA PMID:23299942

Complexes and other annotated entities (2):
- SAW1-RAD1-RAD10 endonuclease complex: enables, IDA PMID:23299942
- SLX4-RAD1-RAD10 endonuclease complex: enables, NAS PMID:17636031

GO term: 3'-flap-structured DNA binding
Binding to a 3'-flap structure in DNA. A DNA flap structure is one in which a single-stranded 3'-end of DNA or RNA protrudes from a double-stranded DNA molecule.
Identifier: GO:0070337
Parent terms: is a flap-structured DNA binding
